# mandibuloacral dysplasia type A lipodystrophy

Organism: Mus musculus
Source: Alliance of Genome Resources disease annotations
Evidence codes: IEA electronic annotation

A mandibuloacral dysplasia that has material basis in homozygous or compound heterozygous mutation in the gene encoding lamin A/C (LMNA) on chromosome 1q22 and that is characterized by growth retardation, craniofacial anomalies with mandibular hypoplasia, skeletal abnormalities with progressive osteolysis of the distal phalanges and clavicles, and pigmentary skin changes. The lipodystrophy is characterized by a marked acral loss of fatty tissue with normal or increased fatty tissue in the neck and trunk.

Associated genes (1):
- Lmna (lamin A): implicated via orthology, IEA based on LMNA (Hsa)

Identifier: DOID:0081128
Synonyms: Craniomandibular Dermatodysostosis; lipodystrophy type A associated with mandibuloacral dysplasia; MADA; mandibuloacral dysplasia with type A lipodystrophy; mandibuloacral dysplasia with type A lipodystrophy, atypical
Parent terms: is a mandibuloacral dysplasia; is a lipodystrophy; is a Acro-Osteolysis
